abdominal sternite 4
Drosophila melanogaster, FlyBase phenotype annotations (phenotypic class, or the anatomical structure affected)

Any abdominal sternite (FBbt:00004477) that is part of some abdominal segment 4 (FBbt:00000025).

Identifier: FBbt:00004802
Parent terms: is a abdominal sternite; part of adult abdominal segment 4

Genes whose perturbation gives this phenotype (5):
- abd-A (abdominal A): abd-A<iab3-277> PMID:3935319; abd-A<Uab-HH1> (ectopic) PMID:12397101
- arm (armadillo): arm<BCD7> PMID:8162860; arm<8> PMID:8162860
- exd (extradenticle): exd<1> PMID:7635057
- Prosbeta6 (Proteasome beta6 subunit): Prosβ6<1.tSa> PMID:8415617
- Sxl (Sex lethal): Sxl<M12> (male) PMID:11222155
